GO term: histidine ammonia-lyase activity
Species: Aspergillus nidulans FGSC A4
Database: Gene Ontology annotations
Description: Catalysis of the reaction: L-histidine = trans-urocanate + NH4+.
Identifier: GO:0004397
Parent terms: is a ammonia-lyase activity
Aspect: molecular function
Evidence codes: IEA electronic annotation

Genes annotated directly (2):
- ANIA_06075 (uncharacterized protein): enables, IEA
- ANIA_03897 (aromatic amino acid ammonia-lyase): enables, IEA
